brain small vessel disease 5 with osteoporosis
Homo sapiens, Alliance of Genome Resources disease annotations

A brain small vessel disease characterized by onset of neurologic symptoms in adulthood. Features include cognitive decline, psychiatric disturbances, osteoporosis with frequent fractures, and cerebral infarctions associated with brain imaging abnormalities, including lacunal infarcts, microbleeds, enlarged perivascular spaces, white matter abnormalities, and brain atrophy that has material basis in heterozygous mutation in the ARHGEF15 gene on chromosome 17p13.

Identifier: DOID:0061235
Synonyms: ARHGEF15-RELATED CONDITION; brain small vessel disease 5; BSVD5
Parent terms: is a autosomal dominant disease; is a brain small vessel disease
Evidence codes: IAGP association of genotype and phenotype

Associated genes (1):
- ARHGEF15 (Rho guanine nucleotide exchange factor 15): implicated, IAGP
